protein C inhibitor-coagulation factor V complex
Sus scrofa, Gene Ontology annotations

A heterodimeric protein complex that contains protein C inhibitor (SERPINA5) and coagulation factor V (F5); formation of the complex inhibits the serine protease activity of coagulation factor V.

Identifier: GO:0097181
Synonyms: PCI-coagulation factor V complex; plasma serine protease inhibitor-coagulation factor V complex; protein C inhibitor-F5 complex; serpin A5-coagulation factor V complex; SERPINA5-coagulation factor V complex
Parent terms: is a serine protease inhibitor complex
Aspect: cellular component
Evidence codes: IEA electronic annotation

Genes annotated directly (1):
- SERPINA5 (serpin family A member 5): part of, IEA
